Factor: HNRNPL (heterogeneous nuclear ribonucleoprotein L) (part 3 of 5)
Species: Homo sapiens
Database: GTRD 20.06
Method: at least one ChIP-seq meta-cluster of the factor in the promoter, -1000 to +100 bp from the transcription start site

Bound genes, continued:
ENSG00000279119, ENSG00000279126, ENSG00000279140, ENSG00000279172, ENSG00000279198, ENSG00000279212, ENSG00000279227, ENSG00000279243, ENSG00000279257, ENSG00000279283, ENSG00000279306, ENSG00000279322, ENSG00000279372, ENSG00000279407, ENSG00000279430, ENSG00000279441, ENSG00000279446, ENSG00000279491, ENSG00000279546, ENSG00000279569, ENSG00000279576, ENSG00000279584, ENSG00000279601, ENSG00000279602, ENSG00000279605,
ENSG00000279609, ENSG00000279610, ENSG00000279613, ENSG00000279617, ENSG00000279619, ENSG00000279641, ENSG00000279672, ENSG00000279673, ENSG00000279689, ENSG00000279691, ENSG00000279692, ENSG00000279708, ENSG00000279713, ENSG00000279742, ENSG00000279744, ENSG00000279753, ENSG00000279791, ENSG00000279799, ENSG00000279840, ENSG00000279844, ENSG00000279852, ENSG00000279861, ENSG00000279865, ENSG00000279879, ENSG00000279886,
ENSG00000279901, ENSG00000279925, ENSG00000279930, ENSG00000279988, ENSG00000280028, ENSG00000280035, ENSG00000280040, ENSG00000280087, ENSG00000280129, ENSG00000280152, ENSG00000280160, ENSG00000280161, ENSG00000280163, ENSG00000280178, ENSG00000280186, ENSG00000280187, ENSG00000280194, ENSG00000280211, ENSG00000280233, ENSG00000280247, ENSG00000280302, ENSG00000280331, ENSG00000280333, ENSG00000280367, ENSG00000280403,
ENSG00000280419, ENSG00000280440, ENSG00000280530, ENSG00000280554, ENSG00000280571, ENSG00000280603, ENSG00000280607, ENSG00000280671, ENSG00000280717, ENSG00000280890, ENSG00000280893, ENSG00000280987, ENSG00000281010, ENSG00000281126, ENSG00000281273, ENSG00000281311, ENSG00000281348, ENSG00000281808, ENSG00000281873, ENSG00000281938, ENSG00000282278, ENSG00000282527, ENSG00000282682, ENSG00000282827, ENSG00000282836,
ENSG00000282840, ENSG00000282870, ENSG00000282907, ENSG00000282988, ENSG00000282996, ENSG00000283117, ENSG00000283143, ENSG00000283151, ENSG00000283189, ENSG00000283196, ENSG00000283208, ENSG00000283229, ENSG00000283234, ENSG00000283263, ENSG00000283283, ENSG00000283299, ENSG00000283321, ENSG00000283332, ENSG00000283352, ENSG00000283411, ENSG00000283430, ENSG00000283511, ENSG00000283515, ENSG00000283549, ENSG00000283563,
ENSG00000283577, ENSG00000283580, ENSG00000283590, ENSG00000283635, ENTPD1-AS1, ENTPD2, ENTPD3-AS1, ENTPD5, ENTPD6, ENTPD7, ENTPD8, ENTR1, ENTREP3, ENY2, EOGT, EOMES, EP300, EP300-AS1, EP400P1, EPAS1, EPB41, EPB41L1, EPB41L2, EPB41L4B, EPB41L5,
EPB42, EPC1, EPC1-AS1, EPC2, EPCAM, EPCIP-AS1, EPDR1, EPG5, EPHA1, EPHA10, EPHA2, EPHB1, EPHB3, EPHB4, EPHB6, EPHX1, EPHX2, EPM2A, EPM2A-DT, EPM2AIP1, EPN1, EPN2-AS1, EPN3, EPOR, EPPK1,
EPS15, EPS15L1, EPS8, EPS8L1, EPS8L2, EPS8L3, ERAL1, ERAP1, ERBB2, ERBB3, ERBIN, ERC1, ERCC1, ERCC2, ERCC3, ERCC4, ERCC5, ERCC6, ERCC6L2, ERCC6L2-AS1, ERCC8, ERF, ERFE, ERG28, ERGIC1,
ERGIC3, ERH, ERI1, ERI2, ERICH1, ERLN, ERMAP, ERMARD, ERMP1, ERN1, ERN2, ERO1A, ERO1B, ERP29, ERP44, ERVE-5, ERVK3-1, ESAM, ESAM-AS1, ESCO1, ESCO2, ESD, ESF1, ESPN, ESPNL,
ESR2, ESRP1, ESRP2, ESRRA, ESYT1, ESYT2, ETAA1, ETF1, ETFA, ETFB, ETFDH, ETFRF1, ETHE1, ETNK1, ETNK1-DT, ETNK2, ETNPPL, ETS2, ETV2, ETV3, ETV4, ETV5, ETV6, ETV7, EVA1A,
EVA1A-AS, EVA1B, EVA1C, EVI5, EVI5L, EVL, EVPL, EWSR1, EXD1, EXD3, EXO1, EXO5, EXOC1, EXOC2, EXOC3, EXOC3L1, EXOC3L4, EXOC4, EXOC5, EXOC6, EXOC6B, EXOC7, EXOC8, EXOG, EXOSC1,
EXOSC10, EXOSC3, EXOSC4, EXOSC6, EXOSC7, EXOSC8, EXOSC9, EXT1, EXT2, EXTL1, EXTL2, EXTL3, EXTL3-AS1, EZH1, EZH2, EZR, F10, F12, F2, F2R, F2RL3, F3, F5, F7, FA2H,
FAABTP, FAAH, FAAP100, FAAP20, FAAP24, FABP3, FABP5, FABP5P3, FADD, FADS1, FADS2, FADS3, FAF1, FAF2, FAH, FAHD2A, FAHD2B, FAIM, FALEC, FAM107B, FAM110A, FAM110C, FAM111A, FAM111A-DT, FAM111B,
FAM114A1, FAM114A2, FAM117A, FAM117B, FAM120A, FAM120AOS, FAM120B, FAM131A, FAM131B-AS2, FAM131C, FAM133B, FAM135A, FAM13A, FAM149B1, FAM151B, FAM151B-DT, FAM161A, FAM161B, FAM162A, FAM163B, FAM167A, FAM168B, FAM169A, FAM171A1, FAM171A2,
FAM174A-DT, FAM174C, FAM181A, FAM181A-AS1, FAM185A, FAM187A, FAM193A, FAM199X, FAM20A, FAM20C, FAM216A, FAM217B, FAM219A, FAM21EP, FAM220A, FAM222A, FAM222A-AS1, FAM222B, FAM227A, FAM227B, FAM228B, FAM229A, FAM229B, FAM234A, FAM240C,
FAM241A, FAM24B, FAM3B, FAM43B, FAM47E, FAM47E-STBD1, FAM50A, FAM50B, FAM53A, FAM66C, FAM76B, FAM78A, FAM78B, FAM86B3P, FAM86DP, FAM86HP, FAM86KP, FAM99B, FAN1, FANCA, FANCB, FANCD2, FANCG, FANCI, FANCL,
FANK1, FAR1, FARP1, FARP2, FARS2, FARSA, FARSA-AS1, FAS, FASN, FASTK, FASTKD1, FASTKD3, FASTKD4, FASTKD5, FAT1, FAU, FBF1, FBH1, FBL, FBLIM1, FBLN1, FBLN2, FBLN7, FBN3, FBRS,
FBRSL1, FBXL12, FBXL13, FBXL14, FBXL16, FBXL17, FBXL18, FBXL19, FBXL3, FBXL4, FBXL5, FBXL6, FBXL8, FBXL9P, FBXO11, FBXO15, FBXO17, FBXO2, FBXO21, FBXO22, FBXO24, FBXO25, FBXO27, FBXO28, FBXO30,
FBXO31, FBXO32, FBXO33, FBXO34, FBXO34-AS1, FBXO36, FBXO38, FBXO39, FBXO4, FBXO41, FBXO43, FBXO44, FBXO45, FBXO46, FBXO48, FBXO5, FBXO6, FBXO7, FBXO8, FBXO9, FBXW11, FBXW2, FBXW4, FBXW5, FBXW7,
FBXW8, FBXW9, FCGRT, FCHO2, FCHSD2, FCRLB, FCSK, FDFT1, FDPS, FDX2, FDXACB1, FDXR, FECH, FEM1A, FEM1B, FER, FER1L4, FERMT1, FERMT3, FEZF1-AS1, FGD3, FGD4, FGD5-AS1, FGD6, FGF1,
FGF11, FGF13, FGF18, FGF2, FGF5, FGF9, FGFR1, FGFR1OP2, FGFR2, FGFR3, FGFR3P6, FGFR4, FGG, FGGY, FH, FHIP1A, FHIP1A-DT, FHIP1B, FHIP2B, FHIT, FHL1P1, FHL2, FHOD1, FHOD3, FIBCD1,
FIBP, FICD, FIGN, FIGNL1, FIGNL2-DT, FIP1L1, FIRRM, FIS1, FITM1, FITM2, FIZ1, FJX1, FKBP10, FKBP15, FKBP1A, FKBP2, FKBP4, FKBP5, FKBP7, FKTN, FKTN-AS1, FLCN, FLII, FLJ33534, FLJ38576,
FLNA, FLNB, FLNC, FLNC-AS1, FLOT1, FLT3LG, FLVCR1, FLVCR1-DT, FLYWCH1, FLYWCH2, FMC1, FMC1-LUC7L2, FMNL1, FMNL2, FMNL3, FMO5, FMR1-AS1, FN3K, FN3KRP, FNBP1L, FNBP4, FNDC10, FNDC11, FNDC3A, FNDC3B,
FNDC4, FNDC5, FNIP1, FNIP2, FNTA, FO704657.1, FOCAD-AS1, FOS, FOSB, FOSL1, FOSL2, FOXA1, FOXA2, FOXA3, FOXD3, FOXD3-AS1, FOXF2-DT, FOXJ1, FOXJ2, FOXJ3, FOXK2, FOXM1, FOXN2, FOXN3, FOXN3-AS1,
FOXO1, FOXO1B, FOXO3, FOXP1, FOXP4-AS1, FOXQ1, FOXRED1, FOXRED2, FP325332.1, FP565171.1, FPGS, FPGT, FPGT-TNNI3K, FRA10AC1, FRAS1, FRAT1, FRAT2, FREM1, FRG1, FRG1-DT, FRG1BP, FRG1CP, FRG1HP, FRG1JP, FRK,
FRMD1, FRMD4B, FRMD5, FRMD6, FRMD8, FRS2, FRS3, FRZB, FSCN1, FSCN2, FSD1, FSD1L, FST, FSTL3, FTCD, FTCDNL1, FTH1, FTL, FTO, FTSJ1, FTSJ3, FUBP1, FUBP3, FUCA2, FUOM,
FURIN, FUS, FUT5, FUT6, FUT8, FUZ, FXN, FXR1, FXYD1, FXYD2, FXYD3, FXYD5, FXYD6-AS1, FYN, FYRD1, FYTTD1, FZD1, FZD4-DT, FZD5, FZD6, FZD8, FZD9, FZR1, G2E3, G3BP1,
G3BP2, G6PC3, G6PD, GAA, GAB1, GAB2, GAB3, GABARAP, GABARAPL1, GABARAPL2, GABPA, GABPB1, GADD45A, GADD45G, GADD45GIP1, GAK, GAL3ST1, GALC, GALE, GALK1, GALK2, GALM, GALNS, GALNT1, GALNT10,
GALNT18, GALNT6, GALNT7-DT, GALP, GALR1, GALR3, GALT, GAMT, GAN, GANC, GAPDH, GAPVD1, GAR1, GAR1-DT, GAREM2, GARNL3, GARS1, GART, GAS2, GAS2L1, GAS2L2, GAS2L3, GAS5, GASK1B, GASK1B-AS1,
GATA1, GATA2, GATA4, GATA5, GATA6, GATA6-AS1, GATAD1, GATAD2A, GATAD2B, GATC, GATD1, GATD1-DT, GATM, GBA2, GBX1, GBX2, GCA, GCAT, GCC1, GCC2, GCC2-AS1, GCDH, GCFC2, GCGR, GCHFR,
GCKR, GCLC, GCLM, GCN1, GCNA, GCSAML, GCSH, GCSIR, GDAP1, GDE1, GDF1, GDF15, GDF5, GDF7, GDF9, GDI1, GDI2, GDNF, GDPD2, GDPD5, GDPGP1, GEM, GEMIN2, GEMIN4, GEMIN5,
GEMIN6, GEMIN7, GEMIN8, GEN1, GET1, GET4, GFAP, GFER, GFI1, GFI1B, GFM1, GFM2, GFOD1, GFOD2, GFOD3P, GFUS, GGA1, GGA2, GGA3, GGACT, GGCT, GGCTP1, GGCX, GGH, GGNBP2,
GGPS1, GGT1, GGT5, GGT6, GGT7, GHDC, GHRL, GID4, GID8, GIGYF2, GIN1, GINS1, GINS2, GINS3, GINS4, GIPC1, GIPC2, GIPC3, GIPR, GIT1, GIT2, GJA3, GJB1, GJC2, GK,
GK5, GKAP1, GLB1, GLB1L, GLCCI1, GLCE, GLDC, GLDN, GLE1, GLG1, GLI4, GLIS1, GLIS2, GLIS2-AS1, GLMN, GLMP, GLO1, GLOD4, GLOD5, GLRA1, GLRB, GLRX2, GLRX3, GLS, GLS2,
GLT8D1, GLTC1, GLTPD2, GLUD1, GLUD1P2, GLUL, GLYCTK, GLYR1, GMCL1, GMCL2, GMDS, GMDS-DT, GMEB2, GMFB, GMIP, GMNN, GMPPA, GMPPB, GMPR, GMPS, GNA11, GNA12, GNA13, GNA15, GNAI1,
GNAI2, GNAI3, GNAL, GNAQ, GNAS, GNAT2, GNAZ, GNB1, GNB1L, GNB2, GNB3, GNB4, GNE, GNG10, GNG4, GNG5, GNL1, GNL3, GNMT, GNPDA1, GNPDA2, GNPNAT1, GOLGA1, GOLGA3, GOLGA4,
GOLGA4-AS1, GOLGA5, GOLGA7, GOLGA8B, GOLGB1, GOLIM4, GOLM2, GOLPH3, GON4L, GON7, GOPC, GORAB, GORAB-AS1, GORASP1, GORASP2, GOSR1, GOSR2, GOT1, GOT1-DT, GOT2, GP1BB, GPAA1, GPALPP1, GPAM, GPANK1,
GPAT3, GPAT4, GPATCH11, GPATCH2, GPATCH2L, GPATCH4, GPBAR1, GPBP1, GPBP1L1, GPC1, GPC1-AS1, GPC2, GPC3, GPC5, GPCPD1, GPD1, GPD1L, GPD2, GPER1, GPHA2, GPHN, GPI, GPKOW, GPLD1, GPN1,
GPN3, GPNMB, GPR107, GPR108, GPR137, GPR137B, GPR137C, GPR146, GPR157, GPR160, GPR162, GPR17, GPR176, GPR176-DT, GPR180, GPR199P, GPR3, GPR35, GPR37, GPR37L1, GPR39, GPR68, GPR83, GPRC5C, GPRC5D-AS1,
GPS1, GPS2, GPSM1, GPSM2, GPSM3, GPT, GPT2, GPX1, GPX2, GPX3, GPX4, GRAMD1A, GRAMD4, GRB2, GRB7, GREB1, GRHL1, GRHPR, GRIFIN, GRIK1-AS3, GRIN1, GRIN2A, GRIN2C, GRIN3B, GRINA,
GRIP2, GRK2, GRK3-AS1, GRK4, GRK5, GRK6, GRM2, GRM4, GRN, GRPEL1, GRPEL2, GRSF1, GRWD1, GSAP, GSC2, GSDMA, GSDMB, GSDMD, GSDME, GSE1, GSEC, GSK3B, GSK3B-DT, GSN, GSPT1,
GSR, GSTA4, GSTCD, GSTK1, GSTM3, GSTM4, GSTO1, GSTO2, GSTP1, GSTT4, GSTZ1, GSX1, GTF2A1, GTF2A1-AS1, GTF2A2, GTF2B, GTF2E2, GTF2F1, GTF2F2, GTF2H1, GTF2H2C, GTF2H3, GTF2H4, GTF2H5, GTF2I,
GTF2IP12, GTF2IRD1, GTF3C1, GTF3C2-AS2, GTF3C3, GTF3C4, GTF3C5, GTF3C6, GTPBP1, GTPBP2, GTPBP3, GTPBP4, GTPBP6, GTPBP8, GTSE1, GTSE1-DT, GUCA2A, GUCD1, GUCY1A2, GUF1, GUK1, GUSB, GUSBP1, GUSBP11, GUSBP2,
GUSBP5, GVQW3, GXYLT1, GYG1, GYG2, GYPB, GYS1, GZF1, GZMM, H1-10, H1-2, H1-4, H1-5, H1-9P, H2AC10P, H2AC11, H2AC12, H2AC13, H2AC17, H2AC20, H2AC25, H2AC4, H2AC6, H2AC7, H2AC8,
H2AX, H2AZ1, H2AZ2, H2AZ2-DT, H2BC11, H2BC12, H2BC13, H2BC14, H2BC15, H2BC17, H2BC18, H2BC21, H2BC26, H2BC3, H2BC4, H2BC5, H2BC6, H2BC7, H2BC8, H2BC9, H3-3A, H3-3B, H3C1, H3C10, H3C12,
H3C13, H3C4, H3C7, H3C9P, H4C1, H4C11, H4C12, H4C16, H4C2, H4C4, H4C8, H6PD, HAAO, HACD1, HACD2, HACD3, HACE1, HACL1, HACL2, HADH, HADHA, HADHB, HAGH, HAGHL, HAGLR,
HAL, HAMP, HAP1, HAPLN1, HAPSTR1, HARBI1, HARS1, HARS2, HAS1, HAS3, HASPIN, HAT1, HAUS2, HAUS3, HAUS4, HAUS5, HAUS5-DT, HAUS6, HAUS7, HAUS8, HAVCR2, HBA1, HBM, HBP1, HBQ1,
HBS1L, HCCS, HCCS-DT, HCFC1, HCFC1R1, HCG18, HCG25, HCG9, HCN3, HCP5, HDAC1, HDAC10, HDAC11, HDAC11-AS1, HDAC2, HDAC3, HDAC4, HDAC4-AS1, HDAC5, HDAC6, HDAC7, HDDC2, HDDC3, HDGF, HDGFL2,
HDHD2, HDHD3, HDLBP, HEATR1, HEATR5A, HEATR5A-DT, HEATR5B, HEATR6, HEBP1, HEBP2, HECTD1, HECTD2, HECTD3, HECTD4, HECW1, HEG1, HELLS, HELQ, HELZ, HELZ2, HEMGN, HEMK2, HERC1, HERC3, HERC4,
HERC6, HERPUD1, HERPUD2, HERPUD2-AS1, HES4, HES5, HES6, HEXA, HEXA-AS1, HEXB, HEXD, HEXIM1, HEXIM2, HEXIM2-AS2, HEY1, HEY2, HEY2-AS1, HEYL, HFE, HGFAC, HGH1, HGS, HGSNAT, HHAT, HHATL,
HHEX, HIBADH, HIBCH, HIC1, HID1, HIF1A, HIF1A-AS3, HIF1AN, HIF3A, HIGD1A, HIGD2B, HINFP, HINT1, HINT2, HINT3, HIP1, HIP1R, HIPK1, HIPK1-AS1, HIPK2, HIPK3, HIRA, HIRIP3, HIST1H3B, HIST2H2AA4,
HIVEP1, HIVEP2, HJURP, HK1, HK2, HK2-DT, HLA-A, HLA-B, HLA-C, HLA-DMA, HLA-E, HLA-H, HLCS, HLCS-AS1, HLF, HLTF, HM13, HM13-AS1, HM13-IT1, HMBS, HMCN2, HMG20A, HMG20B, HMGA1, HMGA2,
HMGB1, HMGB2, HMGB3, HMGB3P22, HMGCL, HMGCR, HMGCS1, HMGCS2, HMGN1, HMGN2, HMGN3, HMGN4, HMGXB3, HMGXB4, HMMR, HMOX1, HMOX2, HMX2, HNF1A, HNF1A-AS1, HNF1B, HNF4A, HNF4A-AS1, HNF4G, HNMT,
HNRNPA0, HNRNPA1, HNRNPA2B1, HNRNPA3, HNRNPAB, HNRNPC, HNRNPD, HNRNPDL, HNRNPF, HNRNPH1, HNRNPH3, HNRNPK, HNRNPL, HNRNPLL, HNRNPM, HNRNPR, HNRNPU, HNRNPUL1, HNRNPUL2, HNRNPUL2-BSCL2, HOGA1, HOMER1, HOMER2, HOMER3, HOMEZ,
HOOK1, HOOK2, HOOK3, HOXA4, HOXA5, HOXB-AS1, HOXB2, HOXB9, HOXC-AS1, HOXC6, HOXC9, HOXD1, HOXD10, HP, HP1BP3, HPCA, HPCAL1, HPD, HPF1, HPGD, HPN, HPN-AS1, HPRT1, HPS1, HPS3,
HPS4, HPS5, HPS6, HPX, HR, HRAS, HRCT1, HRH3, HS1BP3, HS1BP3-IT1, HS3ST3A1, HS3ST5, HS3ST6, HS6ST1, HS6ST3, HSBP1, HSBP1L1, HSCB, HSD11B1L, HSD11B2, HSD17B1-AS1, HSD17B11, HSD17B12, HSD17B4, HSD17B6,
HSD17B7, HSD17B8, HSD3B7, HSD52, HSDL1, HSDL2, HSF1, HSF2BP, HSF4, HSF5, HSH2D, HSP90AA1, HSP90AB1, HSP90B1, HSPA12A, HSPA13, HSPA1A, HSPA1B, HSPA1L, HSPA2, HSPA2-AS1, HSPA4, HSPA4L, HSPA5, HSPA5-DT,
HSPA6, HSPA8, HSPA9, HSPB1, HSPB6, HSPB7, HSPBAP1, HSPBP1, HSPD1, HSPE1, HSPE1-MOB4, HSPG2, HSPH1, HTATIP2, HTD2, HTR5A, HTR5BP, HTR7P1, HTRA1, HTRA2, HUNK, HUS1, HVCN1, HYAL1, HYCC1,
HYCC2, HYI, HYI-AS1, HYKK, HYLS1, HYMAI, HYOU1, IAH1, IARS1, IBA57, IBA57-DT, IBTK, ICA1, ICA1L, ICAM1, ICAM2, ICAM3, ICAM4, ICAM4-AS1, ICAM5, ICE1, ICE2, ICMT-DT, ID1, ID2,
ID2-AS1, ID3, ID4, IDE, IDH1, IDH1-AS1, IDH2, IDH3B, IDI1, IDNK, IDUA, IER2, IER3, IER3IP1, IER5, IER5L, IFFO2, IFI27L1, IFI30, IFITM1, IFITM2, IFITM3, IFITM5, IFNAR1, IFRD1,
IFRD2, IFT140, IFT172, IFT25, IFT38, IFT46, IFT52, IFT54, IFT56, IFT57, IFT70A, IFT70B, IFT74, IFT74-AS1, IFT88, IGBP1, IGF1R, IGF2, IGF2-AS, IGF2BP1, IGF2BP2, IGF2BP3, IGF2R, IGFALS, IGFBP2,
IGFL4, IGHMBP2, IGLV1-51, IGLV3-21, IGLVV-66, IGSF11, IGSF23, IGSF3, IGSF8, IHH, IK, IKBIP, IKBKB, IKBKB-DT, IKBKE, IKBKG, IKZF1, IKZF3, IKZF4, IKZF5, IL10RA, IL11, IL11RA, IL12A-AS1, IL12RB1,
IL13RA1, IL15RA, IL17B, IL17RA, IL17RB, IL17RC, IL17RE, IL17REL, IL18R1, IL1R1, IL1R2, IL1RAP, IL22RA1, IL23A, IL27RA, IL33R, IL34, IL40, IL4I1, IL4R, IL5, IL5RA, IL6, IL6-AS1, IL6R,
IL6ST, IL6ST-DT, IL9RP5, ILDR1, ILDR2, ILF2, ILF3, ILF3-DT, ILK, ILKAP, ILRUN-AS1, IMMP1L, IMMP2L, IMMT, IMP3, IMP4, IMPA1, IMPA2, IMPACT, IMPDH1, IMPDH2, INAFM1, INAVA, INCA1, INCENP,
INF2, ING1, ING2, ING2-DT, ING4, ING5, INHBE, INIP, INKA1, INKA2, INKA2-AS1, INO80, INO80B, INO80B-WBP1, INO80C, INO80D, INO80E, INPP5B, INPP5F, INPP5J, INPP5K, INSIG1, INSIG1-DT, INSIG2, INSL3,
INSM2, INSR, INTS1, INTS10, INTS11, INTS12, INTS13, INTS14, INTS2, INTS3, INTS4, INTS5, INTS6, INTS6-AS1, INTS7, INTS8, INTU, INVS, IP6K1, IP6K2, IPMK, IPO11, IPO13, IPO4, IPO7,
IPO8, IPPK, IQANK1, IQCB1, IQCE, IQCH, IQCH-AS1, IQCK, IQCN, IQGAP1, IQGAP2, IQGAP3, IQSEC1, IQUB, IRAG1-AS1, IRAK1, IREB2, IRF1, IRF2, IRF2-DT, IRF2BP1, IRF2BP2, IRF3, IRF5, IRF9,
IRGQ, IRS1, IRX3, IRX5, ISCA1, ISCA2, ISG15, ISG20, ISG20L2, ISL2, ISLR2, ISM1, ISOC1, IST1, ISY1, ISY1-RAB43, ISYNA1, ITCH, ITFG2, ITFG2-AS1, ITGA1, ITGA2, ITGA2B, ITGA3, ITGA6,
ITGA7, ITGA9, ITGA9-AS1, ITGAE, ITGAL, ITGAV, ITGB1, ITGB1-DT, ITGB1BP1, ITGB2, ITGB3, ITGB3BP, ITGB4, ITGB5, ITGB7, ITGB8, ITIH1, ITIH2, ITIH3, ITIH5, ITK, ITM2C, ITPA, ITPK1, ITPKA,
ITPKB, ITPKC, ITPR1, ITPR1-DT, ITPR2, ITPR3, ITPRID2, ITPRIPL1, ITPRIPL2, ITSN1, ITSN2, IVD, IVNS1ABP, IWS1, IZUMO4, JADE1, JADE2, JAG1, JAG2, JAGN1, JAK2, JAK3, JARID2, JDP2, JKAMP,
JMJD1C, JMJD4, JMJD6, JMJD7, JMJD7-PLA2G4B, JMJD8, JMY, JOSD1, JOSD2, JPH1, JPT1, JPT2, JPX, JRK, JSRP1, JUNB, JUND, JUP, KALRN, KANK1, KANK2, KANK3, KANK4, KANSL1, KANSL1-AS1,
KANSL1L, KANSL2, KANSL3, KARS1, KAT14, KAT2A, KAT2B, KAT5, KAT6A, KAT6B, KAT7, KAT8, KATNAL1, KATNAL2, KATNB1, KATNBL1, KATNIP, KAZALD1, KAZALD1-DT, KAZN, KBTBD11-OT1, KBTBD2, KBTBD3, KBTBD4, KBTBD6,
KBTBD6-DT, KBTBD7, KBTBD8, KCMF1, KCNAB2, KCNB1, KCNC1, KCNC3, KCNC4, KCNC4-DT, KCNF1, KCNG3, KCNH1, KCNH2, KCNH3, KCNIP2, KCNIP2-AS1, KCNIP3, KCNJ10, KCNJ11, KCNJ3, KCNK12, KCNK15, KCNK2, KCNK4,
KCNK4-CATSPERZ, KCNK5, KCNK6, KCNK7, KCNMB3, KCNMB4, KCNN1, KCNN4, KCNQ1, KCNQ1OT1, KCNQ2, KCNQ4, KCNQ5, KCNS2, KCNT1, KCP, KCTD1, KCTD10, KCTD11, KCTD13, KCTD14, KCTD15, KCTD16, KCTD18, KCTD19,
KCTD2, KCTD20, KCTD21, KCTD21-AS1, KCTD3, KCTD5, KCTD7, KCTD9, KDELR1, KDELR3, KDM1A, KDM1B, KDM2A, KDM2B, KDM3A, KDM3B, KDM4A, KDM4B, KDM4C, KDM4D, KDM5A, KDM5B, KDM5C, KDM6A, KDM6B,
KDM7A, KDM7A-DT, KDM8, KDSR, KEAP1, KGD4, KHDC4, KHDRBS1, KHDRBS2, KHDRBS3, KHK, KHNYN, KHSRP, KIAA0040, KIAA0232, KIAA0319, KIAA0319L, KIAA0513, KIAA0586, KIAA0753, KIAA0825, KIAA0930, KIAA1143, KIAA1191, KIAA1217,
KIAA1328, KIAA1586, KIAA1614, KIAA1671, KIAA1671-AS1, KIAA1958, KIAA2013, KIAA2013P1, KICS2, KIDINS220, KIF11, KIF12, KIF13A, KIF13B, KIF14, KIF15, KIF16B, KIF17, KIF18A, KIF18B, KIF19, KIF1B, KIF1C, KIF20B, KIF21A,
KIF21B, KIF22, KIF23, KIF23-AS1, KIF2C, KIF3A, KIF3C, KIF9, KIFAP3, KIFBP, KIFC1, KIFC2, KIFC3, KIRREL3, KISS1R, KIT, KITLG, KIZ, KLC1, KLC2, KLC3, KLC4, KLF10, KLF11, KLF13,
KLF15, KLF3, KLF5, KLF6, KLHDC2, KLHDC3, KLHDC4, KLHDC7A, KLHDC8A, KLHDC8B, KLHDC9, KLHL11, KLHL12, KLHL17, KLHL18, KLHL2, KLHL20, KLHL21, KLHL22, KLHL27, KLHL28, KLHL32, KLHL36, KLHL7, KLHL8,
KLHL9, KLK6, KLLN, KLRG1, KMT2A, KMT2B, KMT2C, KMT2D, KMT2E, KMT5A, KMT5B, KMT5C, KNOP1, KNSTRN, KNTC1, KPNA1, KPNA2, KPNA3, KPNA4, KPNA7, KPNB1, KPNB1-DT, KPTN, KRABD2, KRABD3,
KRABD5, KRAS, KRCC1, KREMEN2, KRI1, KRIT1, KRT15, KRT17, KRT18, KRT19, KRT23, KRT8, KRT80, KRTAP10-4, KRTAP10-6, KRTAP5-5, KRTAP5-AS1, KRTCAP3, KRTDAP, KXD1, KYAT1, KYAT3, L2HGDH, L3HYPDH, L3MBTL1,
L3MBTL2, L3MBTL4, LACC1, LACTB, LACTB2-AS1, LACTBL1, LAD1, LAMA3, LAMA5, LAMA5-AS1, LAMB1, LAMB2, LAMC3, LAMP1, LAMP2, LAMP3, LAMTOR1, LAMTOR2, LAMTOR4, LAMTOR5, LAMTOR5-AS1, LANCL1, LANCL2, LAP3, LAPTM4A,
LAPTM4B, LARGE1, LARGE1-AS1, LARGE2, LARP1, LARP1B, LARP4, LARP7, LARS2, LAS1L, LASP1, LAT, LAT2, LATS1, LATS2, LBH, LBHD1, LBR, LBX2, LCA5, LCA5L, LCAT, LCDR, LCK, LCMT2,
LCN10, LCN12, LCN15, LCN2, LCN6, LCN8, LCNL1, LCOR, LCTL, LDAH, LDB1, LDHA, LDHD, LDLR, LDLRAD1, LDLRAD4, LDLRAP1, LEF1, LEFTY1, LEFTY2, LEMD1, LEMD2, LEMD3, LENEP, LENG8,
LENG8-AS1, LENG9, LEPR, LEPROT, LETM1, LETM2, LETMD1, LFNG, LGALS1, LGALS2, LGALS3, LGALS3BP, LGALS4, LGALS7, LGALS7B, LGALS8, LGALSL, LGI4, LGMN, LGR4, LGR4-AS1, LGR6, LHFPL2, LHFPL5, LHPP,
LHX1, LHX2, LHX3, LHX6, LIAS, LIF, LIF-AS2, LIFR, LIG1, LIG3, LIG4, LIM2, LIMD1, LIMD2, LIME1, LIMK1, LIMK2, LIMS1, LIMS2, LIN28B-AS1, LIN37, LIN52, LIN54, LIN7B, LIN7C,
LIN9, LINC-PINT, LINC00237, LINC00240, LINC00242, LINC00261, LINC00336, LINC00466, LINC00467, LINC00471, LINC00559, LINC00567, LINC00574, LINC00606, LINC00612, LINC00620, LINC00629, LINC00642, LINC00652, LINC00662, LINC00667, LINC00668, LINC00680, LINC00869, LINC00881,
LINC00886, LINC00910, LINC00917, LINC00933, LINC00939, LINC00941, LINC00957, LINC01003, LINC01089, LINC01097, LINC01124, LINC01126, LINC01128, LINC01132, LINC01134, LINC01143, LINC01145, LINC01159, LINC01169, LINC01191, LINC01194, LINC01229, LINC01260, LINC01270, LINC01271,
LINC01273, LINC01276, LINC01285, LINC01287, LINC01293, LINC01342, LINC01353, LINC01354, LINC01391, LINC01409, LINC01431, LINC01451, LINC01460, LINC01465, LINC01484, LINC01485, LINC01503, LINC01523, LINC01547, LINC01549, LINC01572, LINC01586, LINC01600, LINC01607, LINC01623,
LINC01635, LINC01639, LINC01671, LINC01686, LINC01703, LINC01730, LINC01750, LINC01770, LINC01775, LINC01778, LINC01780, LINC01819, LINC01820, LINC01833, LINC01843, LINC01844, LINC01962, LINC01970, LINC01978, LINC01993, LINC02018, LINC02028, LINC02029, LINC02043, LINC02138,
LINC02139, LINC02142, LINC02166, LINC02236, LINC02249, LINC02251, LINC02280, LINC02323, LINC02352, LINC02418, LINC02432, LINC02482, LINC02506, LINC02525, LINC02547, LINC02577, LINC02593, LINC02611, LINC02614, LINC02688, LINC02709, LINC02724, LINC02747, LINC02761, LINC02762,
LINC02766, LINC02777, LINC02798, LINC02846, LINC02851, LINC02870, LINC02875, LINC02897, LINC02901, LINC02908, LINC02961, LINC02965, LINC02971, LINC02980, LINC02981, LINC02987, LINC02991, LINC03011, LINC03033, LINC03034, LINC03048, LINC03065, LINC03100, LINC03143, LINC03146,
LINGO1, LINGO1-AS1, LINS1, LIPA, LIPE, LIPT1, LIPT2, LIPT2-AS1, LITAF, LITAFD, LITATS1, LIX1L, LIX1L-AS1, LKAAEAR1, LLGL1, LLGL2, LLPH, LLPH-DT, LMAN1L, LMAN2L, LMBR1, LMBR1L, LMBRD2, LMCD1, LMF1,
LMF2, LMNA, LMNB1, LMNB1-DT, LMNTD2, LMO2, LMO4, LMO7, LMTK1, LMTK3, LMX1B-DT, LNC-LBCS, LNC-RHL1, LNCATV, LNCMB1, LNCOC1, LNCTAM34A, LNP1, LNPEP, LNPK, LNX2, LOC100128079, LOC100130612, LOC100131496, LOC100287808,
LOC100288637, LOC100289230, LOC100419293, LOC100419928, LOC100422399, LOC100505942, LOC100506235, LOC100507053, LOC100507250, LOC100533852, LOC100652758, LOC101927344, LOC101927572, LOC101927609, LOC101927687, LOC101927702, LOC101927793, LOC101927993, LOC101928053, LOC101928107, LOC101928881, LOC101929270, LOC101929408, LOC101929536, LOC101929566,
LOC101929609, LOC101929698, LOC102723324, LOC102723566, LOC102723834, LOC105274304, LOC105369147, LOC105369167, LOC105369595, LOC105369728, LOC105369885, LOC105370047, LOC105370103, LOC105370532, LOC105370792, LOC105370906, LOC105370947, LOC105370969, LOC105371062, LOC105371083, LOC105371240, LOC105371824, LOC105372165, LOC105372295, LOC105372430,
LOC105372480, LOC105372705, LOC105372710, LOC105372738, LOC105372988, LOC105373411, LOC105373974, LOC105374308, LOC105374328, LOC105374655, LOC105375303, LOC105375610, LOC105375781, LOC105376060, LOC105377134, LOC105377203, LOC105377329, LOC107984643, LOC107984948, LOC107985020, LOC107985532, LOC107985535, LOC112267969, LOC115308161, LOC122526780,
LOC124900182, LOC124900193, LOC124900217, LOC124900275, LOC124900291, LOC124900329, LOC124900372, LOC124900379, LOC124900430, LOC124901355, LOC124901405, LOC124902280, LOC124902453, LOC124902629, LOC124902769, LOC124902860, LOC124903031, LOC124903398, LOC124903567, LOC124903629, LOC124903667, LOC124903852, LOC124903931, LOC124904039, LOC124904048,
LOC124904072, LOC124904154, LOC124904363, LOC124904478, LOC124904522, LOC124904535, LOC124904631, LOC124904642, LOC124904695, LOC124904795, LOC124904890, LOC124904917, LOC124904965, LOC124905068, LOC124905119, LOC124905349, LOC124906143, LOC124906712, LOC124907725, LOC124907880, LOC124909425, LOC127814295, LOC158434, LOC388282, LOC389602,
LOC442497, LOC644169, LOC729732, LOC730098, LOC730668, LOC780529, LONP1, LONP2, LONRF1, LONRF3, LOX, LOXL1, LOXL1-AS1, LOXL3, LOXL4, LPAR6, LPCAT1, LPCAT2, LPCAT4, LPIN3, LPP, LPP-AS2, LPXN, LRAT, LRATD1,
LRATD2, LRBA, LRCH1, LRCH3, LRCH4, LRFN2, LRFN4, LRIF1, LRIG2-DT, LRMDA, LRP1, LRP10, LRP11, LRP2, LRP2BP, LRP3, LRP4-AS1, LRP5, LRP6, LRP8, LRPAP1, LRPPRC, LRR1, LRRC1, LRRC14,
LRRC15, LRRC20, LRRC23, LRRC24, LRRC27, LRRC28, LRRC3-DT, LRRC36, LRRC37A3, LRRC37A5P, LRRC37A6P, LRRC37B, LRRC40, LRRC41, LRRC42, LRRC45, LRRC46, LRRC47, LRRC49, LRRC51, LRRC56, LRRC57, LRRC58, LRRC59, LRRC61,
LRRC71, LRRC73, LRRC75A, LRRC75B, LRRC8A, LRRC8B, LRRC8C, LRRC8C-DT, LRRC8D, LRRC8E, LRRFIP1, LRRFIP2, LRRIQ3, LRRK1, LRTM2, LRWD1, LSG1, LSM10, LSM11, LSM12, LSM14A, LSM14B, LSM2, LSM4, LSM5,
LSM7, LSM8, LSP1, LSP1P4, LSR, LSS, LTAP1, LTB4R, LTBP1, LTBP2, LTBP3, LTBP4, LTBR, LTO1, LTV1, LUC7L, LUC7L2, LUC7L3, LUCAT1, LURAP1, LUZP1, LUZP6, LY6D, LY6S-AS1, LYAR,
LYNX1, LYPD2, LYPD5, LYPD6, LYPLA1, LYPLA2, LYPLAL1, LYPLAL1-DT, LYRM1, LYRM2, LYRM4, LYRM9, LYSET, LYSMD3, LZIC, LZTR1, LZTS2, LZTS3, M6PR, MAB21L3, MAB21L4, MACF1, MACIR, MACO1, MACROD1,
MACROH2A1, MAD1L1, MAD2L1, MAD2L1BP, MAD2L2, MADCAM1, MADD, MAEA, MAF1, MAFA, MAFF, MAFG, MAFG-AS1, MAFK, MAFTRR, MAG, MAGED1, MAGED2, MAGI1, MAGI1-IT1, MAGI2, MAGI2-AS3, MAGI3, MAGOH, MAGOH-DT,
MAGOHB, MAHAC, MAIP1, MAK, MAK16, MAL2, MALAT1, MALSU1, MALT1, MALT1-AS1, MAMDC4, MAML1, MAML2, MAML3, MAMSTR, MAN1A2, MAN1B1, MAN1B1-DT, MAN1C1, MAN2A2, MAN2B1, MAN2B2, MAN2C1, MANBA, MANBAL,
MANEA-DT, MANEAL, MANF, MAOA, MAP1LC3B, MAP1S, MAP2K1, MAP2K2, MAP2K3, MAP2K5, MAP2K5-DT, MAP2K7, MAP3K1, MAP3K11, MAP3K12, MAP3K13, MAP3K14, MAP3K2, MAP3K2-DT, MAP3K20, MAP3K3, MAP3K4, MAP3K4-AS1, MAP3K5, MAP3K6,
MAP3K7, MAP3K8, MAP3K9, MAP3K9-DT, MAP4, MAP4K1, MAP4K1-AS1, MAP4K2, MAP4K3, MAP4K3-DT, MAP4K4, MAP4K5, MAP7-AS1, MAP7D1, MAP7D2, MAP7D3, MAPDA, MAPK1, MAPK12, MAPK13, MAPK14, MAPK1IP1L, MAPK3, MAPK6, MAPK6-DT,
MAPK7, MAPK8, MAPK8IP1, MAPK8IP3, MAPK9, MAPK9-DT, MAPKAP1, MAPKAPK3, MAPKAPK5, MAPKAPK5-AS1, MAPKBP1, MAPRE2, MAPT, MARCHF10, MARCHF2, MARCHF3, MARCHF6, MARCHF6-DT, MARCHF7, MARCHF8, MARCHF9, MARCKSL1, MARF1, MARK1, MARK2,
MARK3, MARK4, MARS1, MARVELD1, MARVELD2, MASCRNA, MAST1, MAST2, MAST3, MAST4, MASTL, MAT2A, MAT2B, MATCAP1, MATCAP2, MATK, MATN1, MATN1-AS1, MATN2, MATN3, MATN4, MATR3, MAU2, MAVS, MAX,
MAZ, MBD1, MBD3, MBD3L1, MBD4, MBD5, MBD6, MBIP, MBLAC1, MBLAC2, MBNL1, MBNL1-AS1, MBNL3, MBOAT2, MBOAT7, MBTD1, MBTPS1, MCAM, MCAT, MCC, MCCC1, MCCC2, MCEE, MCF2L, MCF2L2P1,
MCFD2, MCHR1, MCIDAS, MCL1, MCM10, MCM2, MCM3, MCM3AP, MCM3AP-AS1, MCM4, MCM5, MCM6, MCM7, MCM8, MCM8-AS1, MCM9, MCOLN1, MCPH1, MCPH1-DT, MCRIP1, MCRIP2, MCRS1, MCTS2, MCU, MCUB,
MDFI, MDFIC, MDGA1, MDH1, MDH2, MDK, MDM2, MDM4, MDN1, MDP1, ME1, ME2, ME3, MEA1, MEAF6, MECOM, MECP2, MECR, MED1, MED12L, MED13, MED13L, MED14, MED15, MED15P3,
MED16, MED17, MED18, MED19, MED20, MED21, MED22, MED23, MED24, MED26, MED28, MED28-DT, MED29, MED30, MED31, MED4, MED7, MED8, MED9, MEF2A, MEF2D, MEGF6, MEGF8, MEGF9, MEIG1,
MEIOB, MEIS1, MEIS2, MEIS3, MELK, MELTF, MELTF-AS1, MEMO1, MEN1, MEPCE, MERTK, MESD, MESP1, MESP2, MEST, MET, METAP1, METAP1D, METAP2, Metazoa_SRP, METRN, METRNL, METTL1, METTL13, METTL14,
METTL14-DT, METTL15, METTL16, METTL17, METTL18, METTL21A, METTL22, METTL23, METTL25, METTL25B, METTL26, METTL27, METTL2A, METTL2B, METTL3, METTL4, METTL5, METTL6, METTL8, METTL9, MEX3A, MEX3B, MEX3C, MEX3D, MFAP2,
MFAP3, MFF, MFF-DT, MFGE8, MFN1, MFN2, MFNG, MFSD1, MFSD11, MFSD12, MFSD2A, MFSD2B, MFSD6, MFSD8, MGA, MGAT1, MGAT2, MGAT3, MGAT4A, MGAT4B, MGAT5, MGC12916, MGME1, MGRN1, MGST1,
MGST2, MHENCR, MIA2, MIA3, MIB1, MIB2, MICA, MICAL1, MICAL2, MICAL3, MICALL2, MICOS10-DT, MICOS13, MICU2, MICU3, MID1IP1, MIDEAS, MIDN, MIEF1, MIEF2, MIEN1, MIER1, MIF, MIF4GD, MIF4GD-DT
